# factor VII deficiency

Organism: Danio rerio
Source: Alliance of Genome Resources disease annotations
Evidence codes: IEA electronic annotation

A blood coagulation disease that is characterized by easy bleeding, has symptom epistaxis, bleeding of the gums, menorrhagia, and occasionally hemarthrosis, and has material basis in autosomal recessive inheritance of mutation in the F7 gene, which encodes coagulation factor VII, an important factor in the clotting cascade.

Associated genes (2):
- f7i (coagulation factor VIIi): implicated via orthology, IEA based on F7 (Hsa)
- f7 (coagulation factor VII): implicated via orthology, IEA based on F7 (Hsa)

Identifier: DOID:2215
Synonyms: F7 deficiency; factor VII deficiencies; hypoproconvertinemia; stable deficiency
Parent terms: is a autosomal recessive disease; is a hemorrhagic disease; is a Inherited Blood Coagulation Disease; is a Coagulation Protein Disorders
